Zeitz-Han retinal dystrophy
Xenopus laevis, Alliance of Genome Resources disease annotations

A retinal degeneration that is characterized by a variable retinal phenotypes, predominantly described as rod-cone dystrophy with some patients clinically diagnosed as having retinitis pigmentosa, but also including cases of cone-rod and cone dystrophy and that has material basis in homozygous or compound heterozygous mutation in the ubiquitin-associated protein (UBAP1L) gene on chromosome 15q22.

Identifier: DOID:0081462
Synonyms: RETINAL DYSTROPHY, ZEITZ-HAN TYPE
Parent terms: is a retinal degeneration
Evidence codes: IEA electronic annotation

Associated genes (1):
- ubap1l.L (ubiquitin associated protein 1 like L homeolog): implicated via orthology, IEA based on UBAP1L (Hsa)
